Organism: Drosophila melanogaster
Source: FlyEnrichr library GO Cellular Component 2018
Set type: genes annotated to a Gene Ontology cellular component

Genes (27):
CG14483, CG14929, CG1724, CG32832, CG43321, CG43327, CG43328, CG8531, CG9396, CG9399, Coq2, EMRE, Etf-QO, MCU, Mpc1, Mpcp1, Mpcp2, Pmi, QIL1, Tim17a1, Tim17a2, Tim17b, Tim17b1, Tim17b2, Tim23,
Tpc1, Tpc2

Set: integral component of mitochondrial inner membrane (GO:0031305)
